Disease: T cell deficiency
Species: Homo sapiens
Database: Rat Genome Database disease ontology annotations
Description: A primary immunodeficiency disease that is characterized by decreased numbers of circulating or functioning T cells.
Identifier: DOID:11200
Synonyms: T-cell Immunodeficiency; T-lymphocyte deficiency; T-lymphocyte immunodeficiency
Parent terms: is a primary immunodeficiency disease
Child terms with annotated genes: immunodeficiency 86 (1); immunodeficiency 87 (1); immunodeficiency 116 (1); immunodeficiency 123 (1); immunodeficiency 129 (1); immunodeficiency 130 with HPV-related verrucosis (1); immunodeficiency 25 (1); immunodeficiency 48 (1); immunodeficiency 11B (1); immunodeficiency 17 (1); immunodeficiency 9 (1); immunodeficiency 7 (1); immunodeficiency 49 (1); immunodeficiency 52 (1); immunodeficiency 13 (1); X-Linked immunodeficiency 74 (1); immunodeficiency 79 (1); Nezelof syndrome (1)
Evidence codes: IAGP association of genotype and phenotype

Genes annotated directly (1):
- FOXN1 (forkhead box N1): IAGP from ClinVar; IAGP from ClinVar PMID:10206641

Further genes annotated to more specific terms (17):
UNC119, DEF6, CD28, CD247, TLR7, BCL11B, RHOH, IL7, TRAC, CD3G, CD4, CARD11, LAT, CD8A, ZAP70, ORAI1, SPPL2A
